# Signaling: FGF

Organism: Caenorhabditis elegans
Source: WormCat

Genes (6):
- egl-15 (Myoblast growth factor receptor egl-15;receptor protein-tyrosine kinase)
- igcm-4 (receptor protein-tyrosine kinase)
- egl-17 (uncharacterized protein)
- kin-36 (Protein kinase domain-containing protein)
- W03A5.1 (Protein kinase domain-containing protein)
- W04G5.10 (receptor protein-tyrosine kinase)
